M2 macrophage, Heart muscle
Mus musculus, CellMarker 2.0

Cell Ontology: CL:0000890
Papers: Cell-Type-Specific Gene Regulatory Networks Underlying Murine Neonatal Heart Regeneration at Single-Cell Resolution. Cell reports 2020 (PMID 33296652)
Tissue: Heart muscle
Condition: normal

Marker genes (1):
- Arg1 (arginase, liver): experiment (PMID 33296652)
